Gene list: hsa-miR-1238
Species: Homo sapiens
Database: Harmonizome dataset TargetScan Predicted Nonconserved microRNA Targets
Description: microRNA 1238. microRNAs (miRNAs) are short (20-24 nt) non-coding RNAs that are involved in post-transcriptional regulation of gene expression in multicellular organisms by affecting both the stability and translation of mRNAs. miRNAs are transcribed by RNA polymerase II as part of capped and polyadenylated primary transcripts (pri-miRNAs) that can be either protein-coding or non-coding. The primary transcript is cleaved by the Drosha ribonuclease III enzyme to produce an approximately 70-nt stem-loop precursor miRNA (pre-miRNA), which is further cleaved by the cytoplasmic Dicer ribonuclease to generate the mature miRNA and antisense miRNA star (miRNA*) products. The mature miRNA is incorporated into a RNA-induced silencing complex (RISC), which recognizes target mRNAs through imperfect base pairing with the miRNA and most commonly results in translational inhibition or destabilization of the target mRNA. The RefSeq represents the predicted microRNA stem-loop. [provided by RefSeq, Sep 2009] (NCBI Entrez Gene Database, 100302226)
Link: http://www.targetscan.org/cgi-bin/targetscan/vert_70/targetscan.cgi?mirg=hsa-miR-1238
Set type: microRNA
Association: target gene-microRNA associations predicted using nonconserved miRNA seed sequences
Measurement: association by computational motif search

Genes (519):
ZNF155, JAM2, NOL10, AKR7L, SLC66A1, PLEKHG1, ZNF853, SRSF4, ZNF674, LSM14B, NKX2-3, TM4SF1, ZDHHC5, ACADL, MTAP, CDR2, ATOH7, SAMM50, CD2BP2, NT5C2, TENM2, NR2F1, TUBB1, TNC, CD55,
URGCP, CXCL12, RECQL5, ACOX3, SH3D19, CLDN14, MCAM, ARMH4, ADNP, ATP7B, SMG5, CLMN, POTEF, BPI, RUNX3, MSTN, OAF, PTPRA, UBQLN3, GATAD2A, ALDH18A1, LINC01588, TREML2, TMEM222, SDE2,
RCC2, TEX35, SSR1, NSG1, AUTS2, KMO, SYNRG, MAFB, JAKMIP2, EMILIN1, SOWAHB, NUP50, SLC48A1, NIPA1, SMC2, ZNF92, DHH, PGRMC1, ARHGEF39, IRAG1, LAMB3, C3orf38, RGMB, CIT, ARID1B,
ILDR1, NME7, FBLN1, SEC13, ARHGAP11A, ZKSCAN5, DNAH14, KIF5B, SPIC, CSNK1G3, PNPLA1, FBXO33, CSAG3, LTV1, FZD5, GDPD1, C5AR1, ERC1, ELK4, LDLRAP1, HIGD1B, APBA2, CCNB2, CCNJL, ELL,
NPAP1, SDHC, EIF2B1, PRLHR, RNF214, GREB1, PLPP7, SHCBP1, ZW10, SNURF, LTO1, KLF3, FRAT1, ITM2B, APBB2, CCL15, FIBIN, ANKRD53, BTG2, TP53I11, LRRFIP1, ZNF684, FAM43A, TUT7, LIN54,
ZFYVE28, MAD2L1, UNKL, SGO1, CYP20A1, PTK2, DENND2D, RBM41, F13B, PACSIN2, NRG2, BRINP1, RGS21, SLC2A1, SETD6, HRG, MRE11, SEMA4B, CCDC184, HDAC8, EXOC8, CXCR5, GGTLC1, RHBDL2, FBN2,
HTR2B, MYOZ3, MPP3, CDK5RAP3, RASGRF1, POTEG, CARINH, POTEH, WBP2NL, NUCKS1, RUNX2, ZNF420, PTCD3, RNF32, CENPBD1P, CHDH, DNTT, COG3, CHM, PDP2, TOB2, COMMD9, ZBTB7C, NRBF2, ZNF800,
B3GALT5, ELK3, STRAP, FZD4, VTA1, EDN2, BARX1, ITGB1, POTEM, OMA1, PTPRC, RBX1, CHRNB1, ZSCAN31, MPST, PSMG3, SMARCAD1, SYCP2, FOXD1, TCAF2, RNF152, TET2, MED8, EVI2A, NCOA1,
KCNQ5, SMIM21, PARP16, IL33, AMPH, HTR1F, RBMS3, TAS2R13, ATP12A, ETNK2, PBX1, MIB1, POTEC, PRMT2, KDM6B, IGF1, SLC27A2, MID1, DPH6, MED13, IGSF3, NETO1, SLC43A1, SEC61B, PTCHD4,
PRMT5, CER1, EPHB1, RMDN2, TBPL1, PCDHB3, ARRDC2, BCL2L2-PABPN1, TJP2, ENAH, PABPN1, CFAP251, PEX1, WNT5A, LANCL1, TP53I3, KRT40, LARP1B, BBS5, IL12A, ARL14, PCNT, BAG2, PTN, PTEN,
PPP1R15B, PSMA8, CREBBP, MED1, STAG2, NRG3, RBMXL3, CEBPD, HSD17B12, SPATA31C1, SPATA31C2, PROK2, TCEANC, CCDC174, SELE, YTHDF2, REP15, CARM1, GMFB, TMEM42, NME8, IRS1, LPIN1, VCL, NIFK,
FBXO40, MMP14, GCLC, PBX3, SLC35D1, RASA3, CD44, CUL2, SERPINB5, CEP120, TCP11L1, ZNF384, SLCO6A1, ZNF165, ATL2, TMEM52B, ENPP2, ATXN3L, THUMPD3, RCOR3, FRG1, ATXN3, SLC38A5, MIER3, ZFY,
RNF24, ORC5, CDC42EP4, NLN, GPR180, MTMR1, NLGN2, IL7R, FAM133B, GHITM, MCM3, TRMT1L, VIRMA, SEPTIN4, PAAF1, ATG7, SLF1, ANKRD7, SGTB, STARD13, CDC14A, PITPNB, SNRNP25, COX19, MAB21L1,
TCTN3, PIGB, TLK1, MBP, RGS7BP, NIPAL1, CDH8, DYM, SDHD, SPAST, SUGP2, PKIA, MAP4K5, RIF1, SGMS2, RNGTT, NEK1, CTR9, RYK, PHAX, PPP1R17, UGT2B4, KATNAL1, TPST2, CFAP61,
WDR37, TRPC6, CREB1, CPT2, CAV1, EMC1, MIGA1, SPG11, MOSMO, IFI27, ZNF606, ELOVL4, ELMOD3, SYNM, PLPPR5, NPL, TMEM200B, SRPX2, MAGEC2, NEK5, PAXIP1, CARD9, SCLY, UQCC1, METTL6,
IL12B, KIAA1958, MORC2, CYBB, PPP1R12B, ACSM2B, PIP4K2B, IDNK, HMGXB4, BUD23, TFPI2, UBE2V2, MTDH, LNX1, CBLN3, LDHAL6A, TRHDE, CHURC1, LRP1B, FIGN, MAOA, MCOLN3, ZNF507, PRKDC, SPTLC1,
ZNF254, KCNIP4, ZNF624, ZNF532, SLITRK4, KCNA3, GLIS3, DHODH, MRPL33, DISC1, PHLDB3, BRWD1, TNFRSF11A, CCSER1, STX16, PCLO, NMD3, ALDH7A1, TMEM167A, ZNF2, KANSL1L, TMEM168, SMIM15, ATF6, BCOR,
ETAA1, TBK1, SLC22A3, FAM13B, CARNMT1, ADCY7, EIF4G3, PLOD2, ZNF678, OGFRL1, TOR1AIP2, UBE2Z, AIFM2, ABCB10, TOP1, SLC25A46, DYNC1H1, SETX, ACTR1A, DYNLT1, IP6K1, SLC30A1, CFAP97, FOXI1, GPRIN3,
INTS6, CYB5R1, CBR1, ATM, C1orf54, MARK3, ACTR3, VPS4B, SP6, ATP10D, C9orf85, CD209, THUMPD1, NDUFC2, ZNF354A, ZBTB1, NECTIN2, ALDH8A1, GASK1A, GTF2B, NSRP1, RBMX, SNX18, WASF2, MTCH2,
SLFN14, ZNF586, NACC2, ELF1, C20orf173, RBMXL1, FOCAD, UBASH3B, TDP2, ZNF10, DNAJB12, CSNK1G2, PRPS1, NR2E1, SCO1, TYW1B, IFI44L, GEMIN2, MYOCD, PDLIM5, CLGN, TMPRSS13, RIMS1, MEOX1, EEF2K,
TM4SF4, ZNF575, PIN4, SLC35A3, HOXA9, TBC1D8B, TMEM192, TYW1, CPLANE1, TMED7, MAGI1, DOC2A, PKHD1, UGT3A1, MARCHF5, BRI3BP, KPNA5, TNKS2, ATL3
